GO term: phosphodiesterase I activity
Species: Schizosaccharomyces pombe
Database: Gene Ontology annotations
Description: Catalysis of the sequential hydrolytic removal of 5'-nucleotides from the 3'-hydroxy termini of 3'-hydroxy-terminated oligonucleotides.
Identifier: GO:0004528
Parent terms: is a exonuclease activity; is a phosphoric diester hydrolase activity
Aspect: molecular function
Evidence codes: IDA direct assay; IEA electronic annotation; ISS sequence or structural similarity

Genes annotated directly (2):
- apn2 (DNA-(apurinic or apyrimidinic site) lyase APN2): enables, IDA PMID:24559510
- fan1 (fanconi-associated nuclease 1): enables, IEA; ISS
